WP74 Integrin mediated cell adhesion
Rattus norvegicus, miEAA, miRWalk Pathways mature

microRNAs (6):
rno-miR-29a-3p rno-miR-290 rno-miR-29c-3p rno-miR-124-3p rno-miR-29b-3p rno-miR-494-3p
